Relations of Homo sapiens ARFGAP2 in curated interaction databases, through Pathway Commons

ARFGAP2 interacts with ACRBP (BioGRID) [PMID 33961781]; ACTB (BioGRID) [PMID 34079125]; ACTR1A (BioGRID) [PMID 34079125]; ADI1 (BioGRID) [PMID 26344197]; AHR (BioGRID) [PMID 33961781]; ANKRD49 (BioGRID) [PMID 33961781]; ARF1 (BioGRID) [PMID 26344197, 35844135]; ARF3 (BioGRID) [PMID 35844135]; ARF4 (BioGRID) [PMID 35844135]; ARF5 (BioGRID) [PMID 35844135]; ARFGAP1 (BioGRID) [PMID 26344197]; ARFGAP3 (BioGRID) [PMID 33961781]; ASF1A (IntAct/BioGRID) [PMID 26496610]; ATP2A1 (BioGRID) [PMID 34079125]; ATP5PB (BioGRID) [PMID 33961781]; B3GAT1 (BioGRID) [PMID 34079125]; BAG2 (BioGRID) [PMID 33961781]; BBS1 (BioGRID) [PMID 33961781]; BCAR3 (BioGRID) [PMID 33961781]; BET1 (IntAct/BioGRID) [PMID 29568061]; BICD2 (BioGRID) [PMID 28718761]; CAV1 (BioGRID) [PMID 34079125]; CCDC6 (BioGRID) [PMID 35384245]; CDC42 (BioGRID) [PMID 31871319]; CDH1 (BioGRID) [PMID 25468996].
ARFGAP2 interacts with CEPT1 (IntAct/BioGRID) [PMID 28514442, 33961781]; CFAP184 (BioGRID) [PMID 33961781]; CFTR (IntAct) [PMID 36012204]; CLEC4E (BioGRID) [PMID 34709727]; CLK3 (BioGRID) [PMID 35271311]; DCAF6 (BioGRID) [PMID 33961781]; DERL1 (BioGRID) [PMID 34079125]; DUSP16 (BioGRID) [PMID 33961781]; EBAG9 (BioGRID) [PMID 34079125]; EIF2AK2 (BioGRID) [PMID 35831314]; ELOVL5 (BioGRID) [PMID 34079125]; EMD (BioGRID) [PMID 34079125]; EPHA8 (IntAct/BioGRID) [PMID 35384245]; ERGIC2 (BioGRID) [PMID 34079125]; ESR1 (BioGRID) [PMID 21182205]; FAM20C (BioGRID) [PMID 32149426]; FAM24B (BioGRID) [PMID 33961781]; FGFR1 (IntAct/BioGRID) [PMID 35384245]; FHIP1A (IntAct) [PMID 34882091]; FURIN (BioGRID) [PMID 34709727]; GJA1 (BioGRID) [PMID 34079125]; GJD3 (BioGRID) [PMID 34079125]; GOLGA1 (BioGRID) [PMID 34079125]; GOLM1 (IntAct) [PMID 27569582]; H1-2 (IntAct/BioGRID) [PMID 30021884].
ARFGAP2 interacts with H1-4 (IntAct/BioGRID) [PMID 30021884]; HNRNPH1 (BioGRID) [PMID 26760575]; HOOK1 (BioGRID) [PMID 28718761]; HSD17B10 (BioGRID) [PMID 26344197]; HSD17B4 (BioGRID) [PMID 35831314]; HSD3B7 (BioGRID) [PMID 34079125]; HSPA1A (BioGRID) [PMID 33961781]; HSPA1B (BioGRID) [PMID 33961781]; HSPA2 (BioGRID) [PMID 33961781]; HSPA7 (BioGRID) [PMID 33961781]; HSPA8 (BioGRID) [PMID 33961781]; IFITM3 (BioGRID) [PMID 34709727]; INS (BioGRID) [PMID 32457219]; JAZF1 (IntAct) [PMID 35016035]; KDM3A (BioGRID) [PMID 26344197]; KEAP1 (IntAct) [PMID 34591642]; MAD2L1 (BioGRID) [PMID 35271311]; MAPK6 (BioGRID) [PMID 26972000]; MARCKS (BioGRID) [PMID 34079125]; MEX3B (BioGRID) [PMID 29395067]; MGME1 (BioGRID) [PMID 35831314]; MIB1 (BioGRID) [PMID 31462741]; MILR1 (BioGRID) [PMID 33961781]; MKI67 (IntAct/BioGRID) [PMID 26949251]; MRPS18C (BioGRID) [PMID 33961781].
ARFGAP2 interacts with MUSK (IntAct/BioGRID) [PMID 35384245]; NTRK3 (IntAct/BioGRID) [PMID 35384245]; NUP153 (BioGRID) [PMID 35831314]; OCM2 (BioGRID) [PMID 33961781]; PCM1 (BioGRID) [PMID 35384245]; PFN1 (BioGRID) [PMID 34079125]; PHKA2 (BioGRID) [PMID 33961781]; PRKN (BioGRID) [PMID 35256949]; PRPH (BioGRID) [PMID 34079125]; PXMP2 (BioGRID) [PMID 34079125]; RAB5A (BioGRID) [PMID 34079125]; RET (IntAct/BioGRID) [PMID 35384245]; RHOG (BioGRID) [PMID 31871319]; RIGI (BioGRID) [PMID 32513696]; SCGN (BioGRID) [PMID 21528130]; SEC61B (BioGRID) [PMID 34079125]; SERPING1 (IntAct/BioGRID) [PMID 28514442, 33961781]; SSR1 (BioGRID) [PMID 34079125]; ST7 (BioGRID) [PMID 29395067]; STX4 (BioGRID) [PMID 34079125]; STX6 (BioGRID) [PMID 34079125]; SYNE3 (BioGRID) [PMID 34079125]; TATDN1 (BioGRID) [PMID 26344197]; TCF4 (IntAct/BioGRID) [PMID 28514442, 33961781]; TGOLN2 (IntAct/BioGRID) [PMID 29568061].
ARFGAP2 interacts with TIPARP (BioGRID) [PMID 35439318]; TMEM17 (IntAct/BioGRID) [PMID 26638075]; TMEM216 (IntAct/BioGRID) [PMID 26638075]; TMOD1 (BioGRID) [PMID 34079125]; TMT1A (BioGRID) [PMID 34079125]; TRIM67 (BioGRID) [PMID 36215168]; TSG101 (BioGRID) [PMID 26344197]; TSSK6 (BioGRID) [PMID 33961781]; UBE2I (BioGRID) [PMID 26344197]; UNC45A (BioGRID) [PMID 33961781]; VCL (BioGRID) [PMID 34079125]; VCP (BioGRID) [PMID 23383273]; VIM (BioGRID) [PMID 34079125]; VPS33B (BioGRID) [PMID 29778605]; VRK2 (BioGRID) [PMID 33961781]; XPO1 (BioGRID) [PMID 26673895]; YWHAH (IntAct/BioGRID) [PMID 36931259]; ZBTB2 (BioGRID) [PMID 33961781]; ZFPL1 (BioGRID) [PMID 34079125]; ZRANB1 (BioGRID) [PMID 35944360].